microRNA set: development of primary male sexual characteristics (GO:0046546)
Species: Mus musculus
Database: miEAA, GO Annotations indirect mature

microRNAs (17):
mmu-miR-669b-5p, mmu-miR-466k, mmu-miR-466i-5p, mmu-miR-466l-5p, mmu-miR-30e-5p, mmu-miR-7b-5p, mmu-miR-466d-5p, mmu-miR-9-5p, mmu-miR-493-3p, mmu-miR-146a-5p, mmu-miR-335-3p, mmu-miR-1192, mmu-miR-19b-3p, mmu-miR-26a-5p, mmu-miR-495-3p, mmu-miR-181a-5p, mmu-miR-3076-5p
